SMAD4 (SMAD family member 4)
Homo sapiens, ChEA3 tissue library, adipose

Content: genes co-expressed with the factor in samples of this tissue

Co-expressed genes (300):
SENP6, ANGEL2, RELCH, STAG1, ELF2, SPAG9, ZBTB44, CCNT2, APPL1, MBNL1, ZDHHC21, KRIT1, MBTD1, ATF2, RSBN1, MAPK8, DDX6, SLK, DPP8, ZC3H11A, PKN2, RNF38, PIKFYVE, ALG10B, TASOR,
ATG2B, MBNL2, ZNF655, RB1CC1, LUC7L2, MKLN1, TCF4, BTAF1, ZNF441, CEP57, CEP120, MON2, DYRK1A, KLHL24, TRIM33, SF3B1, PCMTD1, PPM1A, PTBP2, TBL1XR1, MAP3K2, MIS18BP1, BRAF, TNKS2, CREBRF,
PAFAH1B1, NSD3, XIAP, SP3, ZNF148, CNOT6L, XRN1, FCHO2, BNIP2, KDM7A, N4BP2L2, ZNF207, ELK4, FHIP2A, NR2C2, REV1, SCAF11, GPBP1, PCF11, RBM26, CDK13, SGK3, CLASP2, CEP162, PELI2,
ESYT2, SMC5, OGT, ZBTB34, KANSL1L, AKAP11, LRP6, BCLAF1, QKI, ZNF292, RBM39, PIAS1, FBXO38, ZNF621, ARFGEF1, CTDSPL2, PDS5A, ZNF326, AGTPBP1, HCFC2, HIPK3, ABCA5, MAP4K3, SLC35A3, TEAD1,
THUMPD1, TMEM106B, HECA, MYSM1, ZDHHC17, PRP4K, CD2AP, RASA2, ZNF451, SNTB2, CPSF6, ZNF736, YTHDC2, TRIP12, BRWD3, BMPR2, KLF3, PUM2, ZMYND11, ZMYM6, KIDINS220, ZNF354C, UBR5, FOXN2, CCDC186,
FBXW7, AEBP2, ITCH, TENT2, DNAJB14, RMND5A, ITSN2, SMAD5, SETD7, CILK1, PPP1CB, RAB3GAP2, ZKSCAN8, CPNE8, BLTP1, PURB, SP4, OXR1, STAM2, ZNF33A, FBXO3, BICRAL, CASD1, OSBPL9, ZNF84,
YTHDC1, MAGI3, FOXJ3, TMEM65, MTF2, RBBP6, TNRC6A, ZNF224, KBTBD2, FNIP1, TBC1D12, AFTPH, JAK2, MEF2A, BTBD8, TPP2, EPS15, ZBTB41, CCDC39, BRWD1, OGA, DDX17, PALS1, RCOR3, LRCH1,
KLHL28, FBXL3, TOP2B, ARHGAP5, FBXO11, ARHGAP29, LYST, PPP4R3A, DCUN1D4, LATS1, ATG14, RIF1, FAR1, SAMD8, ARL5A, VPS13C, RNF138, OSBPL8, PRKAA1, METTL14, SMARCA2, MFSD8, ZNF107, HYCC2, MED13L,
KATNBL1, PAXBP1, SFPQ, SYNJ1, ZNF136, TRPM7, APPBP2, MYO6, SENP7, TOGARAM1, PUS10, ZNF24, DHX36, SP1, MARCHF6, ARHGAP12, SON, MATR3, DENND1B, SEPSECS, MINDY2, EXOC6B, ZNF841, USP45, NR3C1,
DENND11, DOCK4, PPP4R3B, DCP2, PPP4R1L, NAA16, INO80D, TRAF6, PWWP2A, ALPK1, G2E3, XPO4, RNF180, STRN, ARHGEF12, DLG1, ANKIB1, KMT5B, GGNBP2, EEA1, SPTLC2, PAPOLA, ZNF800, KDM3A, IKZF5,
MSL2, RIOK3, ATP8A1, USP12, RABGAP1L, VPS54, AHCTF1, CDK19, FRS2, CUL4A, FSD1L, NR1D2, TAPT1, SLC26A2, SETX, CDK17, PPP6R3, ZBTB33, GPBP1L1, KRABD5, DMTF1, CYBRD1, SH3D19, TAB2, DOP1A,
KDM4C, FMO5, CDS2, NR2C1, DICER1, PROX2, PHC3, PJA2, SRSF10, DNM3, CELF2, DDR2, RAB33B, SLC30A4, GPR155, TRAPPC6B, ELF1, SNRNP48, WWP1, SKAP2, AGFG1, ARID4B, UFL1, PUM1, ZNF680
